# PRDM4 (PR/SET domain 4)

Organism: Homo sapiens
Source: ChEA3 tissue library, upper GI
Content: genes co-expressed with the factor in samples of this tissue

Co-expressed genes (300):
KBTBD4 SLC45A4 BLTP2 RP11-488L18.4 MAPKAPK2 BCR AMBRA1 DNAJC5 CDC42BPB ZNF410 EIF4G2 VDR HNRNPA1P33 EDEM1 ME1 CUL9 FBXW10B DLST ABTB2 PHB2 DHCR24 IL36RN HPS6 ZNF710 IGF2R
FBXL19 AGO2 SBNO2 IRF6 EWSR1 SPECC1L EIF4EBP2 SPTLC1 H2BC12L LRATD2 ILRUN GALNT14 DIAPH1 PLEKHA7 FURIN ENTPD7 RP11-12A20.4 DYNC1H1 ZNRF2 ADGRF3 TIPARP DOCK1 TNFRSF10A AP2B1 GALNT2
PITRM1 ZNF768 NOP53 CEP170B SMURF1 ATP2A2 WASHC5 MAP3K9 AC112497.1 RP11-206L10.2 PIEZO1 HOXA9 TNFRSF10B KIF1C LMTK2 TMEM63C RTEL1 STEAP3 HMGN4 RNF169 PRSS22 ARFGEF2 TAF5L PLXNA1 CCDC71
ENTPD6 CDH1 MGAT4B SLCO4A1 H3C10 CH17-385C13.2 EPHA2 H2BC17 TTC7A HIF1A RAB44 DLG5 RAP1GAP2 SETP5 OGFRL1 STK24 IL22RA1 ARHGEF5 H2BC12 HTT TBC1D14 DUSP5 EIF4A1 AKT1 IL20RB
SLC36A1 AMFR PDZK1IP1 HELZ2 NR2C2 ABCC1 H3C15 H3C14 VPS52 P4HB SBF1 TESK1 MICALL1 AC004951.5 ZFYVE9 NKX2-8 UNC119B FAM157A AP1B1 ANKRD52 ANXA8L1 ADGRG3 LTBP2 SRCAP ARRDC1
RAET1L DNAJB12 UST NACC1 TAS1R3 KCTD5 GAN RPS10-NUDT3 TUBA4A SEC16A TMEM127 GCN1 ACAP3 BMAL2 RPL3 HLA-K AP1G1 BICD2 GTF2I MAPKBP1 SEMA3F FLII RP11-490H24.5 DENND1C MYBBP1A
LLGL1 MAT2A DUSP7 ARAP2 KLF13 MTOR TUBA1C EIF4G1 A4GALT PELI3 RIPK1 ANKRD18B HYOU1 ARK2N SRC HGS ESRRA ALOXE3 STK16 PTPN6 PRMT3 XYLT1 TFAP2A FHIP1A HINT3
PARP4 PLEKHM1 H4C5 AC069282.6 C6orf132 TMEM63B GABRP GNPTAB SRPRA SLC7A1 PTGS1 DOCK9 TRIM47 LRP10 RNF224 CNOT1 DOT1L FASTKD5 EXOC7 ARHGAP23 H3C8 ZC3H4 WDR81 TGFA RPL4
RP11-45M22.4 E2F4 ITPR3 SLC20A2 IFFO2 SRXN1 PCDH1 GJB5 ING5 PCYT1A BDKRB2 ADCY3 TFCP2L1 TEPSIN PFAS CTC-518B2.8 MPRIP HUWE1 RHOF KDM2A NBPF10 SACK1G PNP ABHD17C RELT
TEX261 ELOVL1 PCDHGA11 DAB2IP SNX18P7 DIO2 NUTM2E ZFY ITGA3 RAB35 MBOAT1 UNC13B LTBR H2BC10 LRRC37A6P RUSF1 ZNF460 ACTG1P3 NLRC5 ANKFY1 NECTIN1 RETSAT TBC1D2B MINK1 NPM1P14
EYA2 TANGO2 BNC1 SH3BP4 KRT8P33 SPTBN5 TFRC LHX6 RP11-343C2.11 RAB11FIP5 ZBTB7B EPAS1 MAFG RHOBTB2 TDRD7 KLHL2 CCDC85C UGT2B10 SCNN1A C19orf48P ITPR2 HCFC1 RP11-274B21.1 KIF13B TUBB8P7
SUN2 DDX5 SDR42E1 ARHGEF11 UGT1A6 MLEC SLC22A23 MYO5B ADAM15 FOSL2 CSPG4P10 CAMTA2 CTD-2545G14.7 PHB1P9 CKMT1A RAB5CP1 UBQLN1 URB1 HCAR3 DKC1 HNRNPA3P7 PKP4 FLNB ACTL10 DHX38
